# INSR

Organism: Homo sapiens
Source: Harmonizome dataset Hub Proteins Protein-Protein Interactions
Set type: hub protein
Association: protein-hub protein associations from aggregated protein-protein interaction data
Measurement: association by data aggregation

insulin receptor. After removal of the precursor signal peptide, the insulin receptor precursor is post-translationally cleaved into two chains (alpha and beta) that are covalently linked. Binding of insulin to the insulin receptor (INSR) stimulates glucose uptake. Two transcript variants encoding different isoforms have been found for this gene. [provided by RefSeq, Jul 2008] (NCBI Entrez Gene Database, 3643)

Genes (193):
VAV3, CAV1, PTPRE, KRT27, DYRK1A, ZAP70, CAV3, ITK, CSK, DDX3Y, CRYGC, PTPN11, CBLB, EPHB2, PPP2CA, SRC, MPZL1, SH2B1, RGS16, CRK, ABL1, TSC2, EPOR, PTPN6, RRAS,
ZNF264, PTPRF, BLVRA, BCR, CALD1, ACTN1, GAB1, PSMB4, CEP152, NEU1, MAD2L1, DOK5, PTPN2, IRS4, RACK1, PVR, SHC2, ACP1, UBC, SOCS1, SYK, SORBS1, ENPP1, ELP3, PDGFRB,
CEACAM1, IGF1R, SHC3, KIT, SOCS2, SOCS4, ZFYVE16, DOK4, YWHAB, AXL, JAK1, NTRK1, MAPK3, JAK2, MET, ARHGAP5, ZNF24, PTPRC, CD247, SHC1, VAV2, PLCG1, CHRNB1, TRIM25, CALM3,
FUBP1, ZC3HC1, NTRK2, PTPN12, STAT5A, GAB2, MAPK1, AHSG, BCAR1, SOCS6, PIK3R3, KLKB1, CD19, APP, YBX1, WWOX, SOCS3, SOCS7, PIK3CA, FABP4, PRKCD, ABLIM1, FRS3, SNX6, HNRNPA0,
PTK2B, PPP1R8, DOK1, VAV1, EIF4H, KHDRBS1, FGFR1, CSNK2A1, GRB2, LYN, NFKBIA, HCK, SNX2, RASA1, ATP1A1, ERBB3, IL2RB, CALM2, RAF1, FXR1, NIT2, GRB7, GRB14, IRS2, FCGR2A,
CRKL, CLTC, FLT1, NTRK3, BAIAP2, ZBTB33, CTTN, LPP, CD3D, PIK3R1, SNX4, SYNCRIP, PZP, PLEC, PTK2, ARF1, ADRB2, INSRR, RBM3, LAT, GRB10, HRAS, PAG1, CSF1R, SMAD2,
SNX1, CBLC, HTR6, ADAM12, FNBP1, ABL2, HMGA1, IGF2, STAT3, PRKCA, CALM1, PPP1R12A, LCK, ARFGAP3, SH2B2, ARHGAP26, PDZD11, ROS1, MAP4K1, CBL, IRS1, PTPN1, PRKCI, SHC4, ANAPC4,
CD79A, INPPL1, FRS2, PIKFYVE, HSPA4, EPB41L2, SH3BP2, PHB1, STAT5B, YES1, FER, FYN, CNOT12, NAMPT, INSR, INS, BMX, FGR

Link: http://www.ncbi.nlm.nih.gov/gene/3643
